Transcription factor: ZNF776 (zinc finger protein 776)
Species: Homo sapiens
Database: ChEA3 tissue library, pancreas
Content: genes co-expressed with the factor in samples of this tissue

Co-expressed genes (300):
HAPSTR1, DYRK1A, TULP4, EAF1, KLHL11, PTBP2, ZDBF2, RGPD8, EXOC8, ZNF304, ZNF329, FAM169A, UBE3A, RAB21, BCLAF1, PPP4R2, ZBTB10, ZIK1, MATR3, RIMBP3C, SDE2, BAG5, PALS2, PNPLA8, DNAL1,
NAA30, ULK4, LHFPL4, LIN7C, ZYG11B, DCAF16, DOP1A, ZDHHC17, ZNF543, ZNF805, ZNF484, ARHGAP5, ZRANB1, ELF2, BTBD3, ZNF570, MSANTD4, ZNF639, BIRC6, ZNF134, MIB1, ZSCAN12, RBM39, GPBP1, RASGEF1B,
ZNF418, FEM1B, DDX24, CEP85L, ZNF483, CYLD, RANBP6, ZNF451, SELENOI, CDS2, SAMD8, ADGRV1, RBBP4P2, SMU1, RGS22, ZNF555, GC, SLC30A9, PRKCE, SLC71A1, PCDH17, FAM135B, SUCO, PDE4D, HSPA13,
ZNF548, FAM171B, FNIP1, RLIM, FRS2, ZNF772, ZBED6, ZNF510, R3HCC1L, MAP3K4, ARPP19, ZNF197, ZC3H12C, RLF, APOH, UGGT2, CRY2, SAR1B, RELCH, COG3, C9orf72, TLK2, KIAA0232, SNX13, MIER3,
USP38, MOAP1, HIPK3, RAB33B, RGPD6, TYW2, PRKAR1A, ZNF460, SERINC1, SP4, AVL9, ZZZ3, NRIP1, ZNF24, GPRASP2, ZBTB6, TMEM170B, CEP97, ATRNL1, BLTP3B, NR1D2, IPPK, DNAJB14, KLHL15, SCAF8,
EPB41L5, XPO4, KATNAL1, ZSCAN29, MAPK6, ZNF264, RP11-557J10.3, ZNF35, UFM1, ZMYM2, GXYLT1P3, ZNF551, ZNF799, TENT5A, DMXL1, RNF180, PCDHAC1, CCNT1, SLC7A14, CAPN7, ZNF407, KDM4C, GRM8, GCC1, CRY1,
RP1-131F15.2, TMEM132D, EPC2, ZNF711, MATCAP2, FAM204A, DDX6, ZNF525, ABTB3, SNX30, POLR2M, WDR20, SEC22C, MARCHF7, EML5, ZNF263, DDHD2, NOX5, PPP6R3, POMK, AZIN1, ZNF568, CDC42EP3P1, TBK1, ZKSCAN2,
H4C5, MTMR3, PRMT9, FBXL5, ZNF627, CSNK1G1, RALGAPA1, LZTFL1, SF3B1, ZNF778, ZFAND4, ZNF624, ZNF433, ZNF644, HERC1, PKIA, FBXO33, BRAP, EIF4B, PITHD1, ANKRD13C, GDAP1, STXBP5L, PIK3C2A, RAB39A,
AFTPH, RANBP2, FSTL5, SNIP1, ZNF229, BTAF1, HFM1, USP16, ZNF441, ZSCAN25, TMEM106B, DIS3, SAMD5, DHX9, SLC25A46, SLC25A18P1, PHLPP2, MAP3K2, MAPK8, SEMA3E, POLR2B, PLEKHF2, OTUD3, EPM2AIP1, ATMIN,
SMAD5, HECTD1, LEMD3, ZNF136, DNAJC3, RNF139, RBM27, TBC1D9, SPATA7, PANK3, HLF, ZNF813, THAP9, ZNF518B, BRAF, THUMPD3, RPS6KA3, GPATCH2L, WDR37, RIMS2, SMAD4, WDR33, SPAST, SRSF5, ITCH,
NECAP1, GPRASP1, PRPF39, TMEM232, SYNE1, CPEB4, AP1AR, FBXO30, TSPYL2, GXYLT1P4, PLEKHM3, WAPL, ATP6V1A, DHX40, H4C16, SAMTOR, SYP, CLSTN2, TOGARAM1, GOLM2, LANCL2, RBM12, ECPAS, NBAS, CNTN1,
RPP14, NRSN1, STX12, TRPM7, ZBTB43, NAP1L3, CLASP2, EFL1P1, NRXN1, CSRNP1, ZNF398, STX3, PSPC1, AMFR, RCAN3, ZNF625, GALNT13, FSD1L, SENP6, HMGCLL1, SOCS4, ADNP2, PCM1, SLC39A9, SYT4
